positive regulation of cytokine-mediated signaling pathway
Rattus norvegicus, Gene Ontology annotations

Any process that activates or increases the frequency, rate or extent of a cytokine mediated signaling pathway.

Identifier: GO:0001961
Synonyms: positive regulation of cytokine and chemokine mediated signaling pathway; positive regulation of cytokine mediated signaling pathway; positive regulation of cytokine mediated signalling pathway; up regulation of cytokine mediated signaling pathway; up-regulation of cytokine mediated signaling pathway; upregulation of cytokine mediated signaling pathway
Parent terms: is a regulation of cytokine-mediated signaling pathway; is a positive regulation of signal transduction; is a positive regulation of response to cytokine stimulus
Regulates: positively regulates cytokine-mediated signaling pathway
Child terms with annotated genes: positive regulation of type II interferon-mediated signaling pathway (6); positive regulation of type I interferon-mediated signaling pathway (21); positive regulation of chemokine-mediated signaling pathway (3); positive regulation of interleukin-6-mediated signaling pathway (3); positive regulation of interleukin-2-mediated signaling pathway (1); positive regulation of prolactin signaling pathway (1); positive regulation of interleukin-4-mediated signaling pathway (3); positive regulation of macrophage colony-stimulating factor signaling pathway (1); positive regulation of tumor necrosis factor-mediated signaling pathway (16); positive regulation of interleukin-17-mediated signaling pathway (1); positive regulation of macrophage migration inhibitory factor signaling pathway (2); positive regulation of interleukin-18-mediated signaling pathway (3); positive regulation of interleukin-1-mediated signaling pathway (1)
Aspect: biological process
Evidence codes: IBA biological aspect of ancestor; IEA electronic annotation; ISO sequence orthology; ISS sequence or structural similarity

Genes annotated directly (10):
- Pafah1b1 (platelet-activating factor acetylhydrolase 1b, regulatory subunit 1): acts upstream of or within, ISO
- Il7 (interleukin 7): involved in, ISO
- Parp14 (poly (ADP-ribose) polymerase family, member 14): involved in, IEA
- Parp9 (poly (ADP-ribose) polymerase family, member 9): involved in, IEA
- Cd74 (CD74 molecule): involved in, ISS; IBA; ISO
- Ripk2 (receptor-interacting serine-threonine kinase 2): acts upstream of or within, ISO
- Gas6 (growth arrest specific 6): involved in, ISS; IEA; ISO
- Trim44 (tripartite motif-containing 44): involved in, ISO
- Tslp (thymic stromal lymphopoietin): involved in, IBA; ISO
- Axl (Axl receptor tyrosine kinase): involved in, ISO

Further genes annotated to more specific terms (54):
- Prkn (parkin RBR E3 ubiquitin protein ligase)
- Casp1 (caspase 1)
- Fadd (Fas associated via death domain)
- Laptm5 (lysosomal protein transmembrane 5)
- Mmp12 (matrix metallopeptidase 12)
- Cxcr4 (C-X-C motif chemokine receptor 4)
- Hif1a (hypoxia inducible factor 1 subunit alpha)
- Trim32 (tripartite motif-containing 32)
- Il1r1 (interleukin 1 receptor type 1)
- Txk (TXK tyrosine kinase)
- Ube2k (ubiquitin-conjugating enzyme E2K)
- Nrdc (nardilysin convertase)
- Hspa1a (heat shock protein family A (Hsp70) member 1A)
- Traf2 (Tnf receptor-associated factor 2)
- Irgm (immunity-related GTPase M)
- Trem2 (triggering receptor expressed on myeloid cells 2)
- Trim41 (tripartite motif-containing 41)
- Irf3 (interferon regulatory factor 3)
- Mmp8 (matrix metallopeptidase 8)
- Rnf185 (ring finger protein 185)
- Ticam2 (TIR domain containing adaptor molecule 2)
- Adam10 (ADAM metallopeptidase domain 10)
- Nlrc5 (NLR family, CARD domain containing 5)
- Trim6 (tripartite motif containing 6)
- Wnt5a (Wnt family member 5A)
- Nlrp6 (NLR family, pyrin domain containing 6)
- Ripk1 (receptor interacting serine/threonine kinase 1)
- Ikbke (inhibitor of nuclear factor kappa B kinase subunit epsilon)
- Crebrf (CREB3 regulatory factor)
- Edn1 (endothelin 1)
- Hspa1b (heat shock protein family A (Hsp70) member 1B)
- Lsm14a (LSM14A mRNA processing body assembly factor)
- Irf7 (interferon regulatory factor 7)
- Cpne1 (copine 1)
- Usp27x (ubiquitin specific peptidase 27, X-linked)
- Cd40 (CD40 molecule)
- Csf1 (colony stimulating factor 1)
- Trim56 (tripartite motif containing 56)
- C1qtnf4 (C1q and TNF related 4)
- Cd300lf (Cd300 molecule-like family member F)
- Usp29 (ubiquitin specific peptidase 29)
- Med1 (mediator complex subunit 1)
- Rbm47 (RNA binding motif protein 47)
- Sting1 (stimulator of interferon response cGAMP interactor 1)
- Mavs (mitochondrial antiviral signaling protein)
- Hpx (hemopexin)
- Rnf220 (ring finger protein 220)
- Cdk5r1 (cyclin-dependent kinase 5 regulatory subunit 1)
- Ezr (ezrin)
- Zbp1 (Z-DNA binding protein 1)
- Adam17 (ADAM metallopeptidase domain 17)
- Tbk1 (TANK-binding kinase 1)
- Casp4 (caspase 4)
- Gfi1 (growth factor independent 1 transcriptional repressor)
